Organism: Homo sapiens
Source: Human Reference Atlas ASCT+B tables
Organ: thymus
References: Lavaert M, Liang KL, Vandamme N, Park JE, Roels J, Kowalczyk MS, Li B, Ashenberg O, Tabaka M, Dionne D, Tickle TL, Slyper M, Rozenblatt-Rosen O, Vandekerckhove B, Leclercq G, Regev A, Van Vlierberghe P, Guilliams M, Teichmann SA, Saeys Y, Taghon T. Integrated scRNA-Seq Identifies Human Postnatal Thymus Seeding Progenitors and Regulatory Dynamics of Differentiating Immature Thymocytes. Immunity. 2020 Jun 16;52(6):1088-1104.e6. doi: 10.1016/j.immuni.2020.03.019. Epub 2020 Apr 17. PMID: 32304633.; https://doi.org/10.1016/j.immuni.2020.03.019; https://doi.org/10.3389/fimmu.2019.00447.

Gene markers (10):
CD44, GATA3, CD79B, CD19, SPI1, IRF8, CD7, CD34, BCL11B, MPO

Protein markers (2):
CD34+/-, CD7+

Cell type: early thymic progenitor, thymus
Located in: thymus subcapsular epithelium
